# positive regulation of calcium:sodium antiporter activity (GO:1903281)

Organism: Mus musculus
Source: miEAA, GO Annotations indirect mature

microRNAs (2):
- mmu-miR-9-5p
- mmu-miR-425-5p
